# RNA phosphodiester bond hydrolysis (GO:0090501)

Organism: Caenorhabditis elegans
Source: WormEnrichr library Coexpression Predicted GO Biological Process 2018
Set type: genes predicted for the term from their co-expression with genes already linked to it

Genes (84):
polq-1, cku-70, F52C6.3, bmk-1, npp-6, hcp-2, fcd-2, immt-2, met-2, him-6, polh-1, isw-1, npp-21, coh-3, ect-2, prg-1, F56D2.2, tim-1, icp-1, tbcd-1, scc-1, coh-4, rrf-3, apc-17, sun-1,
smgl-2, npp-10, cin-4, glp-1, nop-1, cas-2, him-1, pole-1, spd-5, rad-50, spd-1, hsr-9, rtel-1, ani-1, clk-2, eri-1, msh-6, mtr-4, zyg-9, drh-3, mut-7, mel-28, apc-1, gcn-2, smc-4,
such-1, mat-3, hira-1, npp-15, pold-1, mus-101, rod-1, htp-3, parg-1, mre-11, aspm-1, mut-14, wee-1.3, nmy-2, msh-2, mcm-10, rga-3, dna-2, tpp-2, athp-2, him-17, atl-1, cep-1, plk-1, nos-1,
hcp-4, sep-1, msh-5, wrn-1, klp-19, ego-1, pash-1, hcp-1, lex-1
